atrioventricular valve development
Danio rerio, Gene Ontology annotations

The progression of the atrioventricular valve over time, from its formation to the mature structure.

Identifier: GO:0003171
Synonyms: AV valve development
Parent terms: is a heart valve development
Child terms with annotated genes: mitral valve development (2); atrioventricular valve morphogenesis (13)
Aspect: biological process
Evidence codes: IGI genetic interaction; IMP mutant phenotype

Genes annotated directly (7):
- prss23 (serine protease 23): acts upstream of or within, IMP PMID:23213106
- npnta (nephronectin a): acts upstream of or within, IGI with ZFIN:ZDB-MRPHLNO-060930-5, ZFIN:ZDB-MRPHLNO-111018-2 PMID:21937601; IMP PMID:21937601
- adap2 (ArfGAP with dual PH domains 2): acts upstream of or within, IMP PMID:24711647
- pkd2 (polycystic kidney disease 2): acts upstream of or within, IMP PMID:25959969
- klf2a (KLF transcription factor 2a): acts upstream of or within, IMP PMID:19924233
- trpv4 (transient receptor potential cation channel, subfamily V, member 4): acts upstream of or within, IMP PMID:25959969
- llgl1 (LLGL scribble cell polarity complex component 1): acts upstream of or within, IMP PMID:32843528

Further genes annotated to more specific terms (12):
gata2a rad21a cemip2 itgb1a krit1 pdlim7 tbx5a jupa dchs1b dchs1a si:ch73-105b23.6 hace1
